# Non-integrin membrane-ECM interactions

Organism: Homo sapiens
Source: Harmonizome dataset Reactome Pathways 2014
Set type: pathway

Genes (42):
ACTN1, AGRN, CASK, DAG1, DDR1, DDR2, DMD, FGF2, HSPG2, ITGA2, ITGA6, ITGAV, ITGB1, ITGB3, ITGB4, ITGB5, LAMA1, LAMA2, LAMA3, LAMA4, LAMA5, LAMB1, LAMB2, LAMB3, LAMC1,
LAMC2, LAMC3, NRXN1, NTN4, PDGFA, PDGFB, PRKCA, SDC1, SDC2, SDC3, SDC4, TGFB1, THBS1, TNC, TRAPPC4, TTR, VTN

Link: http://www.reactome.org/PathwayBrowser/#/R-HSA-3000171
